threonyl-tRNA aminoacylation
Homo sapiens, Gene Ontology annotations

The process of coupling threonine to threonyl-tRNA, catalyzed by threonyl-tRNA synthetase. The threonyl-tRNA synthetase is a class-II synthetase. The activated amino acid is transferred to the 3'-OH group of a threonine-accetping tRNA.

Identifier: GO:0006435
Parent terms: is a tRNA aminoacylation for protein translation
Child terms with annotated genes: mitochondrial threonyl-tRNA aminoacylation (1)
Aspect: biological process
Evidence codes: IBA biological aspect of ancestor; IDA direct assay; IEA electronic annotation; ISS sequence or structural similarity

Genes annotated directly (3):
- TARS1 (threonyl-tRNA synthetase 1): involved in, IDA PMID:25824639; IEA; ISS; IBA
- TARS2 (threonyl-tRNA synthetase 2, mitochondrial): involved in, IEA; IBA
- TARS3 (threonyl-tRNA synthetase 3): involved in, IEA; ISS; IBA
